Organism: Mus musculus
Source: DIANA-TarBase v9

Targets supported by qCLASH (1):
- mt-Cytb (cytochrome b, mitochondrial)

microRNA: mmu-miR-5128
